PMC7141330 F2
Homo sapiens, Enrichr library PFOCR Pathways 2023

Study: PMC7141330
Set type: genes read from a pathway figure of a published paper
Resource: https://pfocr.wikipathways.org/

Genes (9):
IRF1 IRF3 IRF9 JAK1 JAK2 MAVS TBK1 TLR3 TYK2
